Disease: neurogenic scapuloperoneal syndrome Kaeser type
Species: Homo sapiens
Database: Alliance of Genome Resources disease annotations
Description: A myopathy characterized by adult onset of foot dorsiflexor weakness, peroneal muscle weakness, scapuloperoneal weakness, and shoulder girdle muscle atrophy that has material basis in heterozygous mutation in DES on chromosome 2q35.
Identifier: DOID:0111551
Synonyms: Kaeser syndrome; scapuloperoneal syndrome, neurogenic type, of Kaeser; scapuloperoneal syndrome type Kaeser; SCPNK; Stark-Kaeser syndrome
Parent terms: is a autosomal dominant disease; is a spinal muscular atrophy; is a myopathy; is a Nervous System Heredodegenerative Disorders
Evidence codes: IAGP association of genotype and phenotype

Associated genes (1):
- DES (desmin): implicated, IAGP
